microRNA set: RP11-4F5.2
Species: Homo sapiens
Database: miEAA, NPInter precursor

microRNAs (1):
hsa-mir-216b
